Disease: Glaucoma of childhood
Species: Homo sapiens
Database: DisGeNET, all sources
UMLS: C2981140
Class: Disease or Syndrome

Score 0.3 or more (3):
- CYP1B1 (cytochrome P450 family 1 subfamily B member 1)
- MYOC (myocilin)
- PAX6 (paired box 6)

Score 0.1 to 0.3 (18):
FOXC1, PITX2, ADAR, FOXE3, FLNA, LTBP2, PYCR1, SRY, CHST3, RNASEH2A, TREX1, SAMHD1, B3GAT3, IFIH1, RNASEH2B, RNASEH2C, CANT1, CYP1B1-AS1

Score below 0.1, mostly text-mined (9):
PXDN, ARSD, FUT8, GJA1, LGALS7, PLXNA2, VAV3, NUFIP2, LGALS7B
